Organism: Homo sapiens
Source: DisGeNET, curated associations
Class: Neoplastic Process

Associated genes (12):
- AKT1 (AKT serine/threonine kinase 1): score 0.30; CTD; 1 papers
- ALAD (aminolevulinate dehydratase): score 0.30; CTD; 1 papers
- CST3 (cystatin C): score 0.30; CTD; 1 papers
- CSTB (cystatin B): score 0.30; CTD; 1 papers
- CTSL (cathepsin L): score 0.30; CTD; 1 papers
- HES1 (hes family bHLH transcription factor 1): score 0.30; CTD; 1 papers
- NF2 (NF2, moesin-ezrin-radixin like (MERLIN) tumor suppressor): score 0.30; CTD; 1 papers
- PGR (progesterone receptor): score 0.30; CTD; 3 papers
- PTEN (phosphatase and tensin homolog): score 0.30; CTD; 1 papers
- SMO (smoothened, frizzled class receptor): score 0.30; CTD; 1 papers
- MLLT10 (MLLT10 histone lysine methyltransferase DOT1L cofactor): score 0.30; CTD; 1 papers
- BAP1 (BRCA1 associated deubiquitinase 1): score 0.30; CTD; 1 papers

Disease: Fibrous Meningioma
UMLS: C0334606
